Organism: Rattus norvegicus
Source: miEAA, miRTarBase mature

microRNAs (3):
- rno-miR-1-3p
- rno-miR-133b-5p
- rno-miR-17-5p

microRNA set: Hspa4
